Transcription factor: ZSCAN1 (zinc finger and SCAN domain containing 1)
Species: Homo sapiens
Database: ChEA3 tissue library, lung
Content: genes co-expressed with the factor in samples of this tissue

Co-expressed genes (300):
HNRNPDLP4, IGHV3-42, OR6L1P, SPATA31C2, RP11-703P11.1, DSCR4, SMC1B, RP11-21I4.3, RNF17, MAEL, RP11-589M2.1, TCAM1P, VN1R71P, GRIN1, AF186192.5, RP11-167P23.4, VN1R96P, OR51B2, AC003682.17, RP11-263F14.3, AC018696.1, SNX18P24, HTR2C, RP11-715L17.1, GTF2IP6,
SLC25A15P4, LETM1P2, ARL14EPL, SEPHS1P6, IGHVIII-38-1, CTBP2P1, CU104787.1, AC062016.3, RP11-754I20.1, HOMER2P1, OR8A1, AP001425.14, TPTE, VN2R19P, RP11-20I20.1, FGF3, FNDC3CP, MTCYBP29, PCDHA3, MOCS1P1, RP11-72M10.4, PAGE5, BAGE5, PCDHA2, FOXR2,
MTND2P11, CSH2, RNF212, OR8Q1P, OR4V1P, RP4-614C10.3, AC009237.2, PCDHB15, OR52E6, AC009237.11, AC079776.6, SYCE1, ST13P14, MMP26, CCNB3, ZNF733P, SAPCD2P4, EXTL2P1, RP11-382F24.1, OR4A46P, RP3-492P14.2, RP11-810K23.10, FMR1NB, OR51B4, PPFIA3,
PRSS58, RP11-344E13.1, OR4C9P, RP1-300I2.2, FAM90A6P, RP11-60C6.3, RP11-589F4.2, USP17L18, ACTRT1, CCDC166, RP11-983G14.5, RP11-775A1.2, AC007115.3, COX7B2, RP4-555N2.4, CH507-236L23.4, RP11-983G14.2, CTD-2564P9.3, EEF1DP8, RP11-603B13.1, VN1R70P, KRTAP4-6, RP11-78F17.3, AC063976.1, RP11-61D1.3,
NXF2B, CTC-235G5.2, RP11-335L23.2, BSNDP4, FAF2P1, OR11H6, RP11-127H13.1, CRYAA, CSHL1, AC006022.4, CCNB2P1, AC012075.1, NXF2, IGHEP1, OR5L2, SCGB1D1, GAGE13, RP13-977E11.1, AC073135.2, LLNLF-191C12.1, RAB42P1, PANX3, SETP15, GCSHP1, C7orf33,
PVALEF, TACC1P1, OR4A43P, SPMIP7, OR4A18P, OR11H4, OR4C14P, KRTAP12-2, OR9A1P, MAGEA8, ZNF285CP, OR2M5, RP11-659P15.2, RP11-614F17.1, RP11-158N24.1, RP11-296C13.1, OR6B2, TUBA3GP, RP5-996D20.3, SPPL2C, RP11-278L15.3, UBTFL5, LL0XNC01-221F2.2, ICE2P2, CENPUP1,
ANKRD26P2, SOX30, AC009237.8, OR9L1P, OR8A3P, DHRS2, CLDN17, MRGPRX4, RAC1P8, CRABP2, MTND4P34, OR4G1P, RP11-449H3.1, RP11-68L18.2, APOOP2, TRIM43CP, CTC-209L16.1, OR1G1, RP11-368M16.10, OR10D3, CXADRP1, RP11-59E19.3, PTCD2P2, AACSP1, ANHX,
RP11-314A15.2, OR2M4, DHX15, CTC-344H19.6, FOXRED2, TMEM52, PPP1R26P4, SLITRK2, MGAT2P2, RP1-272E8.2, SSU72L2, AC018634.9, PCDHB6, TBC1D3H, ATP8B3, RAC1P9, RP11-345K9.3, OR10A2, ASNSP6, MTND5P23, ASNSP3, PMPCAP1, CNTNAP4, CKB, CEACAM18,
RP11-323K10.1, VN2R10P, TRIM60P19, RAET1M, RP11-521C20.1, UGT2B26P, IFNWP18, FAM47C, RP11-638L3.2, UGT2B25P, PGAM1P7, DUX4L20, DUX4L22, DUX4L23, DUX4L24, EFNB3, DRC10, EIF4A1P12, RPSAP32, NUTM1, CTD-2336H13.1, OR56A1, RP11-386I14.2, VN1R85P, RP11-651J20.1,
POM121L8P, RP11-321E2.8, RESP18, TMEM196, OR11K2P, CNN2P2, TGM7, AC111200.7, NMNAT1P2, UOX, CICP18, SHBG, AF003529.2, RP11-307E17.9, GHC-602D8.2, MEIOB, RP11-119H12.3, PHB1P17, OR7E121P, GPRASP3P1, OR1X5P, MAGEA12, RP3-347M6.2, AC004837.3, CTD-3030D20.1,
OR5M8, OR52H1, RP11-1E11.1, RP11-646J21.7, RP13-359K18.1, ADGRA3, RP11-529P9.1, YBX2, AC027612.4, IGHV7-40, AC092646.1, MYCLP2, GBA3, GSTA7P, TACC3, CER1, MTCO2P32, Z84721.4, ZNF648, RP3-468B3.4, RP11-366N18.2, SMG5, IGHVIII-44, CYP11B2, TRPC7,
IGHV3-57, RP11-56P9.11, AKR7A2P1, RP11-107P7.2, RP11-641C17.4, IGHVII-46-1, TNP2, OR52M2P, DSCR8, FTCD, RP11-282M16.1, SIGLEC28P, RP13-347D8.1, RP11-399D15.1, CSAG1, OR4A50P, NENFP3, HNRNPCP9, RASGEF1C, RP11-123G9.1, CTD-2350C19.5, GUCA1B, HDGF, RP11-88I21.1, TUBBP11
